spiracular hair
Drosophila melanogaster, Alliance of Genome Resources curated wild-type expression

Sensory spiracular hair on the spiracular plate of the embryonic/larval posterior spiracles. It is chitinized and branched. There are four of these per spiracle, surrounding the spiracular opening. One sensory neuron innervates each of these sensory organs.

Identifier: FBbt:00002935
Synonyms: sph; spiracular sense organ; spiracular sensory hair; spiracular sensory organ
Parent terms: is a embryonic/larval abdominal 8 sensillum; is a trichoid sensillum; part of spiracular plate

Genes expressed here (1):
- Ama (Amalgam): (embryonic stage 13, immunohistochemistry) PMID:3141062
